Organism: Homo sapiens
Source: Harmonizome dataset COSMIC Cell Line Gene CNV Profiles
Set type: cell line
Association: gene-cell line associations by copy number variation of gene across cell lines
Measurement: copy number variation by microarray

High copy number (1):
- KCNV1 (potassium voltage-gated channel modifier subfamily V member 1)

Gene list: 23132-87
